Relations of Homo sapiens TTL in MSigDB transcription factor motif sets, through Pathway Commons

TTL has its expression controlled by CEBPG; ESRRA; RORA; RXRA.